decreased skin pigmentation
Mus musculus, Mouse Genome Informatics, Mammalian Phenotype annotations of single-gene genotypes

visually detectable dilution of pigment present in the skin

Identifier: MP:0011627
Parent terms: is a abnormal skin pigmentation; is a hypopigmentation
Child terms with annotated genes: decreased forehead pigmentation (1); decreased digit pigmentation (18)

Genes whose perturbation gives this phenotype (2):
- Slc45a2 (solute carrier family 45, member 2): Slc45a2<uw-7J>/Slc45a2<uw-7J>; Slc45a2<uw-6J>/Slc45a2<uw-6J>
- Fgfr2 (fibroblast growth factor receptor 2): Fgfr2<tm1.1Dsn>/Fgfr2<tm1.1Dsn> PMID:10631169

Further genes annotated to more specific terms (19):
Dock7, Fscn1, Gena160, Hcfc1, Mut1305, Mut1488, Mut495, Q, Rgsc1520, Rgsc269, Rgsc394, Rgsc398, Rgsc510, Rgsc662, Rgsc713, Rgsc755, Rgsc767, Snai2, Whto
